Organism: Mus musculus
Source: MSigDB 2026.2.Mm, Mammalian Phenotype Ontology

Members (12):
- Aldh5a1 (aldhehyde dehydrogenase family 5, subfamily A1)
- Aspa (aspartoacylase)
- Atp1a2 (ATPase, Na+/K+ transporting, alpha 2 polypeptide)
- Gad1 (glutamate decarboxylase 1)
- Gad2 (glutamic acid decarboxylase 2)
- Pdxp (pyridoxal (pyridoxine, vitamin B6) phosphatase)
- Prodh (proline dehydrogenase)
- Ptprt (protein tyrosine phosphatase receptor type T)
- Rora (RAR-related orphan receptor alpha)
- Slc25a12 (solute carrier family 25 (mitochondrial carrier, Aralar), member 12)
- Slc38a3 (solute carrier family 38, member 3)
- Slc45a4 (solute carrier family 45, member 4)

Gene set: MP_ABNORMAL_GAMMA_AMINOBUTYRIC_ACID_LEVEL
anomaly in the amount of gamma-aminobutyric acid, a non-proteinogenic gamma-amino acid that is not incorporated into proteins and acts as the chief inhibitory neurotransmitter in the mammalian central nervous system
Exact source: MP:0030731
